Gene list: CA9-22
Species: Homo sapiens
Database: Harmonizome dataset COSMIC Cell Line Gene Mutation Profiles
Description: A immortal human gingiva-derived cell line cell that has the characteristics: Human gingival carcinoma cell line. Expressing remarkable EGF receptor. HLA-A 2/24. TKG0485(Deposited from Tohoku Univ.). (Cell Line Ontology, CLO_0051380)
Set type: cell line
Association: gene-cell line associations by mutation of gene in cell line
Measurement: gene mutation by data aggregation

Genes (690):
PCDHA8, IGSF6, NKX2-5, CAPN7, OR13A1, SLC32A1, SLC35A1, KNTC1, APAF1, RABEP1, FZD10, DPP7, SLC1A5, MYH13, USH2A, TRMT1, ARID1A, GRM7, EMILIN2, PKD1L3, DIPK1B, FMN2, NLRP7, CD96, TROAP,
SAMD9, SLC6A18, ZNF492, ZNHIT6, ADARB2, ADAD2, SLC35F4, DSC1, GSDMC, ACTN4, DGKQ, ZNF90, BAHD1, PRSS38, LIPK, TRIM55, OTUD7B, GALNT16, ATP6V0A4, AFF2, OGDHL, SDS, OAZ3, SEL1L2, CLCN2,
IGSF10, FPGS, KIF7, FREM3, ADAMTS5, ERBB4, MERTK, COL6A3, TMEM177, COL11A2, TFCP2L1, ATP10B, NCOR2, EIPR1, EPHB1, JMJD7-PLA2G4B, OPRL1, NSDHL, KMT2C, COL18A1, LRRC31, MAP4K4, GRID2, CPSF2, SBNO1,
RTP2, ASTN1, KIF18B, TMC2, UTP20, METTL21C, VPS37B, TMPRSS15, GNPTAB, HYDIN, MAP3K19, NEB, PCDHB1, IQGAP3, LRRC8D, MARK1, FATE1, PDGFRB, BMP7, CA7, NUTM2F, DERL1, PMFBP1, WDFY4, DOCK8,
CACNA1B, PLA2G4E, ANKRD33, ABCA12, PAPPA, RNF128, PSAPL1, TBL1XR1, CBLC, SYN2, PLCH1, ESPL1, IFT27, FAM234A, ADAMTSL2, HNMT, ZNF91, KRTAP5-2, SORCS1, PRAMEF11, P3H2, ZNF23, SNRPF, ZNF135, GOLGA6A,
USP33, CNTN4, RSAD1, PCSK7, LAMA3, PGAP1, RBM25, TRIM37, GPR27, ZMYND15, SLC26A4, ANGPTL2, ZNF184, FMN1, CBFA2T2, GSK3B, SLC13A1, ABCC11, ZNF850, FOXRED1, KIF27, RETSAT, PPIL2, SORBS1, RAET1L,
EPB41L1, CYP11B1, PCLO, TNFAIP6, LIPI, ERBB3, QPCT, NEDD9, RNF123, MED13, SNAPC4, H4C13, PHC1, PBXIP1, FAM124B, MSH4, MXRA5, ZNF41, MRTFA, ZNF99, OR2T34, SLC12A9, ADCY9, PACS1, PCP2,
TMC5, USP29, ZC3H3, SAC3D1, ZRANB3, ARHGAP39, TGFBRAP1, CSNK1G3, MTCL2, FAM20A, BEST4, PLEKHA4, CAVIN1, RSF1, TARS2, ANKRD40, E2F7, SH2D5, TNFAIP8, PKP2, ARHGAP40, FSCB, NTN5, GPR37L1, SPTBN2,
GHRH, SLITRK4, FCGBP, POLA1, PCID2, NCAPG, SLC5A8, SHPRH, IFT56, HYCC1, EPO, TRIM49C, FAM184B, ZNF831, TSC22D4, ZNF781, KTI12, CYP2F1, ATF6, SPDL1, ZIC1, ZKSCAN4, CBLB, GGT5, TDP1,
S100A11, UGT2A1, DPY19L4, PLXNB1, RB1CC1, NETO2, REV3L, PXDNL, PDXDC2P-NPIPB14P, NBEA, RBMXL3, NBAS, ATP2C2, RADIL, GLRB, SLC6A7, RBM15, COL16A1, DNAH3, MCM3AP, COG8, USP8, CAMTA1, ARHGEF15, GTF2A1L,
PSMA1, FER1L5, PAIP2, PRRX2, KIF26B, FOSL1, CHMP7, RPS12, TGM1, VSX1, ANAPC5, VCAN, SLC6A16, SPEF2, NFKB2, CALN1, ZDHHC11, RP1L1, SLC68A1, VSTM2B, ACOD1, KRTAP10-11, SSC4D, AMZ1, DUSP22,
PRRC2A, PGBD1, SLC25A18, ERV3-1, EEF1AKMT2, NCOR1, SART3, CHRNA4, PINX1, QRICH2, GRAMD1B, SSX3, NDST2, ABCB1, FLT1, EPHA8, CCDC57, IARS2, CEP350, CLEC14A, RYR1, TPRN, HECTD1, ADAMTS9, HTR3B,
UCHL5, KLHL11, SARS1, OR1F1, PCCA, COL7A1, IL13RA1, CSPG4, ZNF527, UROC1, OBSCN, NOP56, NFKB1, GPR141, GREB1, MYL6, FLNC, EIF4A1, BOC, CYP4F22, BPTF, DNAH11, TOPORS, NKAIN3, XPO6,
BRIP1, AKAP6, SACK1B, ERN2, TMPO, ATPAF1, CUBN, ABCC5, CDC16, OR10K1, MYLK, ZBTB11, DEK, PDE4DIP, KRT5, OSBPL6, NRG2, CCNB2, FAM178B, XIRP1, BANP, EYS, DNAH6, ADAMTS12, NTNG1,
RYR3, CTNNA1, CCT7, CD5, FOXN3, ZNF335, TRMT10C, SON, FLG, MYO18B, BUD13, TENM2, UXS1, ABCA2, TVP23A, PAQR9, IFI16, TNS2, TPP2, EPB41L3, ADGRV1, TRIM58, STARD7, CR1, EIF3H,
OR2T3, MYBPC3, ERICH1, KIAA1671, TPTE, DMD, PCDHB5, CFAP184, ZSCAN1, SENP5, MUC16, ADAM22, LAMP2, HACE1, RYR2, ABL2, OTOF, PIK3CG, JMJD1C, AMPD2, UBXN2A, AGL, FAM187B, LY9, MYCBP2,
OR4D6, ZNF506, PAICS, SPDYE1, ANKRD11, CLIC6, GALNT2, TPRG1, PHLPP2, HS3ST6, TUBE1, ALG1L1P, ZNF431, GPI, HMGXB4, TMC4, STON1-GTF2A1L, NIBAN1, LRRIQ4, LOXL1, SPATA31A6, PARP6, LAMB2, AXL, MAP3K15,
RHBDD3, GALNT3, KSR1, BIRC6, KDM3A, TBC1D30, ACBD4, SEMA6C, AMY1C, LCA5L, RPS15A, NHSL1, SUPT6H, CYP2C19, PROC, SLC46A2, MAG, SLC25A26, SYNPO2L, RNASEH1, GUF1, ARHGEF18, NID2, RPS12P22, CDC45,
MVP, ANKRD36, AGRN, FOXA3, SLC22A2, RELN, GMPR, LSAMP, SRP68, OGDH, VCP, IGFN1, HLA-B, PTPRZ1, CYP7A1, NSUN5P2, ARHGAP30, SYNE2, RSPO4, DRC7, ITIH3, ANKK1, FAM171A1, XKR3, MARK4,
FMNL3, MLIP, LMTK3, NADK, GRIK4, COL22A1, HCN1, GRIN1, MUC1, EIF2AK2, SLC10A5, NEURL1, SLC35A4, SATB1, NECAP1, ZNF80, SNX21, MUC4, RRBP1, ARPP21, PCDHGB2, TRDN, GPATCH1, TRPM7, CDKL4,
TP53, SLC12A7, MAP4K2, UTP6, LYZL6, PLXNA2, EPPK1, SOX30, DPP4, STK17A, FBF1, POU2F1, KCNH1, ACVRL1, ACAD9, RGS6, METAP1D, HERC2, PRKCQ, CDH16, SHROOM2, RPS29, SMAD6, SLC7A11, CENPH,
CIBAR2, TUT7, PARP4, GCNT2P1, KIF13A, STK3, EIF2AK4, ZNF600, GRIK3, BLTP3B, OR52N4, SERPINF1, DICER1, CPTP, SLC44A1, STX4, YBX3, TAF4B, CFAP65, AGTPBP1, CDK5RAP2, GIMAP2, CHDH, EIF4G1, PGBD5,
CDH10, KCNB1, GANC, OR52M1, GLP1R, MROH1, ACAD10, ZNF519, ZDHHC11B, ZNF253, STOX1, PPP1R26, LYST, HCK, ICA1, ZNF714, OR8K1, ADAM11, CPB2, UTRN, TTC16, NOL8, ZNF598, KCNQ5, MYO1E,
PTGDR, ADAR, CCDC39, BPIFB6, MAMLD1, PCSK6, WASHC2C, MAPK4, TEDDM1, LGSN, KCNA10, ZNF540, ANK3, RNF144A, EP400, QSOX2, GALNT1, BAZ2A, SF1, MEST, SNX31, GLDN, NOS1, KRTAP10-7, MAGEA12,
NEMP2, S100A1, CHD7, ADAMTS18, PLA2G15, UBAC2, DOCK4, KMT2D, PDE3A, NDUFA13, CSMD3, HLA-C, NPC1, MBD4, POM121, IGSF9B, THUMPD2, KIAA1958, SIGLEC1, LAMB4, PHACTR4, MARCO, MICAL2, ZNF626, CIITA,
PATJ, IFNGR1, FNDC1, PDS5A, PALLD, RECQL, PTK7, SNAP29, ADAM18, PLEKHB2, DEPDC5, LRP1B, NRXN1, BRCA2, OR10K2, FLVCR2, ZNF569, SFTPC, NWD2, NBPF10, ZDBF2, PPP2R2B, ZNF70, DUSP4, NRXN2,
CACNB1, ECE1, DBT, DDHD1, LOXHD1, CEP295, MANEA, CMKLR1, FPGT, ERCC6L2, ANXA4, DGKH, TTN, ZNF107, DOCK7, ADGB, ROCK1, STEAP1B, ZNF285, CATSPERT, CSMD1, URGCP, AIFM2, MACROD1, POLR1A,
RUFY1, NPR3, GSDME, SEMA3E, KRT18, OPHN1, MTHFD1L, ZFP69B, CACNA2D1, PCNP, ITGA8, MARCHF6, TUBA1B, SCN5A, DDX47
